# syndromic microphthalmia 11

Organism: Caenorhabditis elegans
Source: Alliance of Genome Resources disease annotations
Evidence codes: IEA electronic annotation

A syndromic microphthalmia characterized by microphthalmia, cleft lip and palate, and agenesis of the corpus callosum that has material basis in homozygous or compound heterozygous mutation in VAX1 on chromosome 10q25.3.

Associated genes (1):
- ceh-5 (Homeobox protein ceh-5): implicated via orthology, IEA based on VAX1 (Hsa)

Identifier: DOID:0111804
Synonyms: MCOPS11; VAX1-RELATED CONDITION
Parent terms: is a syndromic microphthalmia
